GO term: Golgi to plasma membrane transport vesicle
Species: Aspergillus nidulans FGSC A4
Database: Gene Ontology annotations
Description: A transport vesicle that mediates transport from the Golgi to the plasma membrane, and fuses with the plasma membrane to release various cargo molecules, such as proteins or hormones, by exocytosis.
Identifier: GO:0070319
Synonyms: Golgi to plasma membrane constitutive secretory pathway transport vesicle; Golgi-plasma membrane transport vesicle
Parent terms: is a exocytic vesicle
Aspect: cellular component
Evidence codes: IEA electronic annotation

Genes annotated directly (1):
- cds1 (phosphatidate cytidylyltransferase): located in, IEA
